# tRNA-type intron splice site recognition and cleavage

Organism: Macaca mulatta
Source: Gene Ontology annotations
Aspect: biological process
Evidence codes: IBA biological aspect of ancestor; IEA electronic annotation

RNA processing that begins when the tertiary structure of a tRNA type intron is recognized, and ends when the endonucleolytic cleavage of the RNA at both the 5' and 3' splice sites occurs.

Genes annotated directly (5):
- CLP1 (cleavage factor polyribonucleotide kinase subunit 1): involved in, IEA
- TSEN15 (tRNA splicing endonuclease subunit 15): involved in, IEA
- TSEN2 (tRNA splicing endonuclease subunit 2): involved in, IEA; IBA
- TSEN34 (tRNA splicing endonuclease subunit 34): involved in, IEA; IBA
- TSEN54 (tRNA splicing endonuclease subunit 54): involved in, IBA; IEA

Identifier: GO:0000379
Parent terms: is a RNA processing; part of tRNA splicing, via endonucleolytic cleavage and ligation
